Organism: Candida albicans SC5314
Source: Gene Ontology annotations
Aspect: molecular function
Evidence codes: IBA biological aspect of ancestor; IC inferred by curator; IMP mutant phenotype

Genes annotated directly (15):
- ACT1 (actin): contributes to, IC PMID:18685084
- ARP4 (Arp4p): contributes to, IC PMID:18685084
- EAF3 (Eaf3p): contributes to, IC PMID:18685084
- EAF6 (Eaf6p): contributes to, IC PMID:18685084
- EAF7 (Eaf7p): contributes to, IC PMID:18685084
- EPL1 (Epl1p): contributes to, IC PMID:18685084
- ESA1: enables, IMP PMID:40795216 | contributes to, IC PMID:18685084
- GCN5: enables, IMP PMID:40795216
- HAT1: enables, IBA
- NAT4 (Nat4p): enables, IBA
- NBN1: contributes to, IC PMID:18685084
- SWC4 (Swc4p): contributes to, IC PMID:18685084
- TRA1: contributes to, IC PMID:18685084
- VID21 (Vid21p): contributes to, IC PMID:18685084
- YAF9 (Yaf9p): contributes to, IC PMID:18685084

Further genes annotated to more specific terms (2):
- HAT2 (Hat2p)
- SAS2 (Sas2p)

GO term: histone H4 acetyltransferase activity
Catalysis of the reaction: acetyl-CoA + histone H4 = CoA + acetyl-histone H4.
Identifier: GO:0010485
Synonyms: H4 histone acetylase activity; H4 histone acetyltransferase activity
Parent terms: is a histone acetyltransferase activity
Child terms with annotated genes: histone H4K5 acetyltransferase activity (2); histone H4K8 acetyltransferase activity (1); histone H4K12 acetyltransferase activity (3); histone H4K16 acetyltransferase activity (2)
